Organism: Homo sapiens
Source: ChEA3 tissue library, other lower GI
Content: genes co-expressed with the factor in samples of this tissue

Co-expressed genes (300):
MATR3 MIB1 SMAD4 SNX13 PDS5A ZC3H11A TOP2B UBE3A MARCHF7 XPO4 ZNF644 NHLRC2 ZNF12 ZNF207 ZMYM2 TOPBP1 MED13 CAND1 DYRK1A PPIP5K2 ATF2 NCBP1 AQR LRP6 CPSF6
TBL1XR1 PTAR1 ZNF638 ZFP62 PPP6R3 MON2 VPS54 TENT2 G3BP1 SMCHD1 RBM12 SPRED1 LTN1 LNPEP HECTD1 MAP3K7 TPP2 RASA1 SMARCAD1 ACAP2 SF3B1 UBA6 TASOR CHD1 TMEM106B
ATF7IP BRWD3 INTS6L ZZZ3 NUP58 HNRNPLL EPC2 STAG1 STAG2 XPO1 USP33 BRWD1 SPAG9 PJA2 UBR3 CHML LATS1 TMEM168 RLIM CASD1 MED23 BRAF SMARCA5 ZBTB44 SENP6
CSDE1 AGPS IPO11 RC3H1 DHX15 FUBP1 YTHDC2 ZBTB41 HECTD2 TRAPPC11 CAPN7 RNF138 RBM27 CEP120 SOS1 DZIP3 MEX3C RBM26 PTBP2 ARL5B NUP160 DIS3 SCFD1 PRKD3 AKAP11
RYK PTPN4 ZBTB11 MKLN1 SMAD5 WDR36 LEMD3 GPBP1 ZNF780B NEDD1 SNX14 CLOCK DMTF1 RANBP2 TRIM33 UBR1 FBXO30 FBXO3 ARL5A ZYG11B PCNX4 UBE4A RICTOR RAD21 SCYL2
MSH6 RIF1 TRAPPC8 SPAST QSER1 PDE7A CCDC14 CUL3 MBTD1 RAB3GAP2 MAP2K4 INPP5F ZNF148 ZFX OPA1 NUP133 BTBD1 RELCH NUP54 DCP2 HACE1 PHC3 RCBTB2 ZNF594 FBXL4
ICE1 ZNF678 RGPD6 TNKS2 ZNF441 ZNF736 ZNF354C PIK3C2A BCLAF1 ZMYND11 USP37 ZFYVE9 HCFC2 MAP4K3 RABEP1 PUM2 DCLRE1A MAP3K1 ZNF17 RB1CC1 ZNF510 WDR48 APAF1 LIN54 GPSM2
PPM1A SAMTOR ZNF484 RLF DNA2 HAUS6 COG3 MFN1 DCUN1D1 ZNF45 GABPA RAP2A RPRD1A WAPL ZNF24 DICER1 TOGARAM1 KLHL9 OSBPL8 PCM1 IREB2 UHRF2 POLR2B ZNF518B PCF11
ALG10B ARHGAP12 ZDHHC21 CLASP2 PLEKHA8 SLC35A5 G2E3 YES1 DOP1A ATP7A ZNF655 ZDHHC17 ZNF300 HS2ST1 ZNF33A TRPM7 PIK3CA FEM1B DDX17 ZNF84 FAN1 MAPK8 CEP85L ATE1 TRIM23
TIA1 ARID2 ITCH FRS2 AFF4 DLG1 TBCEL PGAP1 HLTF ATP11C KLHL15 FHIP2A CANX JAK2 SKIC3 OGT MINDY3 ARFGEF1 PAIP1 ZNF184 MAP3K2 ATAD2B RB1 MRPS30 FBXL3
BMPR1A EIF4G2 SMC6 PAXBP1 MANEA ZNF146 PIK3C3 TMED8 UBTD2 AGL MSL2 TNKS ASF1A TASOR2 KIF5B PPP4R3A STRN PRMT3 NCKAP1 NDC1 STT3B ZBTB37 ZBTB33 CEP192 RNF169
SLC30A9 RBAK RC3H2 CNOT6L ZNF711 RBM12B ATR FBXO11 N4BP2 GPAM IQCB1 CDK13 ZNF254 LANCL1 ZNF227 ZFP28 ERBIN GNPDA2 PRDM5 RNF139 OSBPL9 KANSL1L PPP3CB HBP1 CDK17

Transcription factor: SP3 (Sp3 transcription factor)
